Phenotype: replicative lifespan: decreased
Species: Nakaseomyces glabratus CBS 138
Database: Candida Genome Database phenotype annotations
Description: The number of divisions that a cell undergoes before dying.

Genes whose perturbation gives this phenotype (2):
- EST2 (telomerase reverse transcriptase): null, haploid, classical genetics PMID:19840797
- TLC1: null, haploid, classical genetics PMID:19840797
